Organism: Homo sapiens
Source: Gene Ontology annotations
Aspect: biological process
Evidence codes: IDA direct assay

Genes annotated directly (1):
- JMJD6 (jumonji domain containing 6, arginine demethylase and lysine hydroxylase): involved in, IDA PMID:19574390

GO term: peptidyl-lysine hydroxylation to 5-hydroxy-L-lysine
The hydroxylation of peptidyl-lysine to peptidyl-5-hydroxy-L-lysine.
Identifier: GO:0018395
Parent terms: is a peptidyl-lysine hydroxylation
